Organism: Homo sapiens
Source: Enrichr library GO Biological Process 2026
Set type: genes annotated to a Gene Ontology biological process
Resource: http://www.geneontology.org/

Genes (90):
ABRAXAS1, ADIPOQ, APP, B2M, BABAM1, BABAM2, BRCA1, BRCC3, C2, C3, C4A, C4B, C5, C6, C7, C8A, C8B, C8G, C9, CCDC117, CD80, CDKN2AIP, CEBPG, CFB, CFP,
CNKSR3, DHX9, ECHDC3, EGFR, ERCC6, ERCC8, EXTL3, EYA1, EYA2, EYA3, EYA4, FCGR2B, FGF10, GATA3, GPR151, H2AX, HLA-DMA, HLA-DMB, HLA-DOA, HLA-DOB, HLA-DPA1, HLA-DPB1, HLA-DQA1, HLA-DQA2, HLA-DQB1,
HLA-DQB2, HLA-DRA, HLA-DRB1, HLA-DRB3, HLA-DRB4, HLA-DRB5, HOMER1, IER5, IFIH1, IFNL1, IL15, ILK, LRRC70, MACROH2A1, MAVS, NPAS2, PCNA, PIM1, PLA2G1B, PRKCD, REG3A, RIGI, RNF168, RNF8, RPS3,
RSAD2, SELENON, SHISA5, SIRT1, SMCHD1, TAF9, TGFB2, TIGAR, TMEM161A, TRIM28, UBE2N, UIMC1, USP1, WNT5A, WRAP53

Set: Positive Regulation of Response to Stimulus (GO:0048584)
